Compound: AM-630
Species: Homo sapiens
Database: DGIdb

Targets (5):
- ALDH1A1 (aldehyde dehydrogenase 1 family member A1): DTC
- CYP1A2 (cytochrome P450 family 1 subfamily A member 2): DTC
- TSHR (thyroid stimulating hormone receptor): DTC
- CYP3A4 (cytochrome P450 family 3 subfamily A member 4): DTC
- CNR2 (cannabinoid receptor 2): inhibitor; GuideToPharmacology
